limb bud formation (GO:0060174)
Mus musculus, miEAA, GO Annotations indirect mature

microRNAs (52):
mmu-miR-204-5p, mmu-miR-335-3p, mmu-miR-29b-1-5p, mmu-miR-338-3p, mmu-miR-122-5p, mmu-miR-27b-3p, mmu-miR-124-5p, mmu-miR-882, mmu-miR-410-3p, mmu-miR-494-3p, mmu-miR-31-5p, mmu-miR-223-3p, mmu-miR-3473a, mmu-miR-20a-5p, mmu-miR-202-5p, mmu-miR-34b-5p, mmu-miR-669o-3p, mmu-miR-210-3p, mmu-miR-362-5p, mmu-miR-29a-3p, mmu-miR-1941-3p, mmu-miR-132-3p, mmu-miR-149-5p, mmu-miR-301b-3p, mmu-miR-24-3p,
mmu-miR-29b-3p, mmu-miR-673-5p, mmu-miR-340-5p, mmu-miR-202-3p, mmu-miR-669a-3-3p, mmu-miR-669a-3p, mmu-miR-653-5p, mmu-miR-425-5p, mmu-miR-758-3p, mmu-miR-30e-5p, mmu-miR-369-3p, mmu-miR-126a-5p, mmu-miR-17-5p, mmu-miR-343, mmu-miR-712-5p, mmu-miR-3473c, mmu-miR-185-5p, mmu-miR-344d-3p, mmu-miR-374b-5p, mmu-miR-1912-3p, mmu-miR-1943-5p, mmu-miR-181a-5p, mmu-miR-124-3p, mmu-miR-344e-3p, mmu-miR-27a-3p,
mmu-miR-665-3p, mmu-miR-145a-5p
